# RNF126

Organism: Homo sapiens
Source: Enrichr library BioPlex 2017
Set type: proteins that physically interact with the named protein or belong to its complex
Resource: http://bioplex.hms.harvard.edu/

Genes (14):
KLHL42 BLTP2 SKP2 APOD BAG6 CAPN15 TSPYL6 TAX1BP1 UBB GET4 MINDY1 CRYM LRWD1 SLC25A16
